Relations of Homo sapiens ADAMTS19 in MSigDB transcription factor motif sets, through Pathway Commons

ADAMTS19 has its expression controlled by ARNT; HNF4A; LEF1; MAX; MYC; NR2F2; PITX2; POU2F1; PPARA; TCF3; TCF4; ZEB1.